GO term: bacterial-type flagellum hook
Species: Pseudomonas aeruginosa PAO1
Database: Gene Ontology annotations
Description: The portion of the bacterial-type flagellum that connects the filament to the basal body.
Identifier: GO:0009424
Synonyms: flagellar hook; flagellin-based flagellum hook
Parent terms: is a cellular anatomical structure; part of bacterial-type flagellum
Aspect: cellular component
Evidence codes: IBA biological aspect of ancestor; IEA electronic annotation

Genes annotated directly (5):
- flgE (flagellar hook protein FlgE): is active in, IBA
- flgK (flagellar hook-associated protein FlgK): located in, IEA
- flgL (flagellar hook-associated protein FlgL): located in, IEA
- fliD (B-type flagellar hook-associated protein): located in, IEA
- PA1441 (hypothetical protein): is active in, IBA
